oxidoreductase activity, acting on NAD(P)H as acceptor
Nakaseomyces glabratus CBS 138, Gene Ontology annotations

Catalysis of an oxidation-reduction (redox) reaction in which NADH or NADPH acts as a hydrogen or electron donor and reduces NAD+ or NADP.

Identifier: GO:0016652
Parent terms: is a oxidoreductase activity, acting on NAD(P)H
Aspect: molecular function
Evidence codes: IEA electronic annotation

Genes annotated directly (1):
- CAGL0J09394g: enables, IEA
